# Calcaneovalgus Deformity

Organism: Homo sapiens
Source: Harmonizome dataset DisGeNET Gene-Disease Associations
Set type: disease
Association: gene-disease associations curated from genetic association studies
Measurement: genetic association by data aggregation from genome-wide association and other genetic association studies

This is a postural deformity in which the foot is positioned up against the tibia. The heel (calcaneus) is positioned downward (that is, the ankle is flexed upward), and the heel is turned outward (valgus). (Human Phenotype Ontology, HP_0001848)

Genes (11):
TNNI2, HOXD10, ADAMTSL1, EZH2, COL1A2, PHGDH, POLE4, MTOR, ATP6AP2, POLD4, TPM2

Link: https://www.disgenet.org/browser/0/1/0/C1860450
